Organism: Rattus norvegicus
Source: Wikipathways, Enrichment Map gene sets

Genes (141):
Kif5b, Kif3a, Prkaa1, Map3k11, Prkcd, Sgk2, Mapk10, Pik3r1, Rheb, Akt2, Sos2, Enpp1, Inppl1, Pik3c3, Gys1, Mapk11, Map2k1, Prkci, Prkcz, Rhoj, Map4k2, Mapk1, Map3k3, Elk1, Map3k4,
Trib3, Igf1r, Snap23, Sgk3, Map4k1, Map3k9, Grb10, Reg1a, Mapk12, Flot2, Mink1, Cblc, Pten, Gab1, Rps6ka2, Rps6ka1, Slc2a4, Mapk4, Rab4a, Sos1, Foxo1, Rps6kb2, Grb2, Irs2, Gsk3a,
Shc1, Raf1, Map3k7, Rps6ka3, Stxbp2, Shc3, Pik3cd, Prkaa2, Stxbp4, Grb14, Stxbp3, Myo1c, Rac1, Sh2b2, Mapk3, Inpp4a, Tbc1d4, Map4k4, Akt1, Gsk3b, Ptpn11, Ppp1r3a, Pik3c2a, Slc2a1, Map3k8,
Pfkl, Ikbkb, Mapk8, Ehd2, Mapk14, Vamp2, Sgk1, Mapk9, Eif4ebp1, Map4k5, Xbp1, Pik3cg, Gys2, Rps6ka5, Prkca, Egr1, Pik3c2g, Arhgap33, Cblb, Flot1, Rps6ka4, Pik3r2, Rac2, Pdpk1, Tsc2,
Map2k7, Map2k2, Rps6ka6, Cap1, Arf1, Map2k4, Map3k1, Prkch, Rrad, Foxo3, Map3k2, Cyth3, Map3k14, Insr, Map3k13, Gyg1, Map4k3, Mtor, Crk, Hras, Mapk13, Rptor, Jun, Stx4, Snap25,
Ehd1, Map3k10, Ptprf, Eif4e, Fos, Map3k5, Prkcq, Shc2, Lipe, Map3k6, Rps6kb1, Map2k6, Ptpn1, Tsc1, Socs1, Prkcb

Pathway: Insulin signaling
Identifier: WP439
